GO term: ubiquitin protein ligase binding
Species: Saccharomyces cerevisiae S288C
Database: Gene Ontology annotations
Description: Binding to a ubiquitin protein ligase enzyme, any of the E3 proteins.
Identifier: GO:0031625
Synonyms: ubiquitin ligase binding
Parent terms: is a ubiquitin-like protein ligase binding
Aspect: molecular function
Evidence codes: IBA biological aspect of ancestor; IDA direct assay; IEA electronic annotation; IMP mutant phenotype; IPI physical interaction

Genes annotated directly (19):
- YDR131C (uncharacterized protein): enables, IDA PMID:21186364
- SNA3 (Sna3p): enables, IDA PMID:17182849; IMP PMID:17182849; IPI with RSP5 (has input RSP5) PMID:17182849; IDA PMID:17332499; 2 more
- CSR2 (Csr2p): enables, IPI with RSP5 (has input RSP5) PMID:18976803; IBA
- ROG3 (Rog3p): enables, IPI with RSP5 (has input RSP5) PMID:18976803; IDA (has input RSP5) PMID:24820415; IMP (has input RSP5) PMID:24820415; IBA; 1 more
- CDC53 (cullin CDC53): enables, IEA; IBA
- ECM21 (Ecm21p): enables, IPI with RSP5 (has input RSP5) PMID:18976803; IBA
- RIM8 (Rim8p): enables, IBA
- RTT101 (cullin RTT101): enables, IBA
- ALY1 (Aly1p): enables, IPI with RSP5 (has input RSP5) PMID:18976803; IBA
- LDB19 (Ldb19p): enables, IPI with RSP5 (has input RSP5) PMID:18976803; IDA (has input RSP5) PMID:24820415; IMP (has input RSP5) PMID:24820415; IBA
- CUL3 (cullin CUL3): enables, IEA; IBA
- RPN2 (proteasome regulatory particle base subunit RPN2): enables, IPI with UBR1 (has input UBR1) PMID:10688918
- RPT1 (proteasome regulatory particle base subunit RPT1): enables, IPI with UBR1 (has input UBR1) PMID:10688918
- ART10 (Art10p): enables, IBA
- ART5 (Art5p): enables, IPI with RSP5 (has input RSP5) PMID:18976803; IBA
- ROD1 (Rod1p): enables, IPI with RSP5 (has input RSP5) PMID:18976803; IDA (has input RSP5) PMID:24820415; IMP (has input RSP5) PMID:24820415; IBA; 1 more
- ALY2 (Aly2p): enables, IPI with RSP5 (has input RSP5) PMID:18976803; IBA
- RPT4 (proteasome regulatory particle base subunit RPT4): enables, IPI with UFD4 (has input UFD4) PMID:12447385
- RPT6 (proteasome regulatory particle base subunit RPT6): enables, IPI with UFD4 (has input UFD4) PMID:10688918; IPI with UBR1 (has input UBR1) PMID:10688918; IPI with UFD4 (has input UFD4) PMID:12447385
